Organism: Bos taurus
Source: Gene Ontology annotations
Aspect: molecular function
Evidence codes: IBA biological aspect of ancestor; IEA electronic annotation

Genes annotated directly (2):
- SMAD7 (SMAD family member 7): enables, IEA
- A0A3Q1ME67: enables, IBA

Further genes annotated to more specific terms (3):
- CRIPTO (cripto, EGF-CFC family member)
- NODAL (nodal growth differentiation factor)
- INHBA (inhibin subunit beta A)

GO term: activin receptor binding
Binding to an activin receptor.
Identifier: GO:0070697
Parent terms: is a transmembrane receptor protein serine/threonine kinase binding
Child terms with annotated genes: type I activin receptor binding (2); type II activin receptor binding (1)
